Organism: Homo sapiens
Source: Enrichr library Tabula Sapiens
Set type: marker genes of a cell type
Resource: https://tabula-sapiens-portal.ds.czbiohub.org/

Genes (100):
- ACTG1 (actin gamma 1)
- B2M (beta-2-microglobulin)
- C1R (complement C1r)
- C3 (complement C3)
- CCDC80 (coiled-coil domain containing 80)
- CD63 (CD63 molecule)
- COL1A2 (collagen type I alpha 2 chain)
- CST3 (cystatin C)
- DCN (decorin)
- EEF1A1 (eukaryotic translation elongation factor 1 alpha 1)
- EIF1 (eukaryotic translation initiation factor 1)
- FAU (FAU ubiquitin like and ribosomal protein S30 fusion)
- FBLN1 (fibulin 1)
- FOS (Fos proto-oncogene, AP-1 transcription factor subunit)
- FTH1 (ferritin heavy chain 1)
- FTL (ferritin light chain)
- GSN (gelsolin)
- H3-3B (H3.3 histone B)
- HSP90AA1 (heat shock protein 90 alpha family class A member 1)
- IFITM3 (interferon induced transmembrane protein 3)
- IGFBP6 (insulin like growth factor binding protein 6)
- IGFBP7 (insulin like growth factor binding protein 7)
- ITLN1 (intelectin 1)
- ITM2B (integral membrane protein 2B)
- JUN (Jun proto-oncogene, AP-1 transcription factor subunit)
- JUND (JunD proto-oncogene, AP-1 transcription factor subunit)
- KRT18 (keratin 18)
- KRT19 (keratin 19)
- MGP (matrix Gla protein)
- MT-ATP6 (mitochondrially encoded ATP synthase 6)
- MT-CO1 (mitochondrially encoded cytochrome c oxidase I)
- MT-CO2 (mitochondrially encoded cytochrome c oxidase II)
- MT-CO3 (mitochondrially encoded cytochrome c oxidase III)
- MT-CYB (mitochondrially encoded cytochrome b)
- MT-ND1 (mitochondrially encoded NADH dehydrogenase 1)
- MT-ND2 (mitochondrially encoded NADH dehydrogenase 2)
- MT-ND3 (mitochondrially encoded NADH dehydrogenase 3)
- MT-ND4 (mitochondrially encoded NADH dehydrogenase 4)
- MT2A (metallothionein 2A)
- NNMT (nicotinamide N-methyltransferase)
- PLA2G2A (phospholipase A2 group IIA)
- PTMA (prothymosin alpha)
- RPL11 (ribosomal protein L11)
- RPL12 (ribosomal protein L12)
- RPL13A (ribosomal protein L13a)
- RPL18 (ribosomal protein L18)
- RPL18A (ribosomal protein L18a)
- RPL19 (ribosomal protein L19)
- RPL21 (ribosomal protein L21)
- RPL28 (ribosomal protein L28)
- RPL29 (ribosomal protein L29)
- RPL3 (ribosomal protein L3)
- RPL30 (ribosomal protein L30)
- RPL32 (ribosomal protein L32)
- RPL34 (ribosomal protein L34)
- RPL35 (ribosomal protein L35)
- RPL35A (ribosomal protein L35a)
- RPL36 (ribosomal protein L36)
- RPL37 (ribosomal protein L37)
- RPL37A (ribosomal protein L37a)
- RPL39 (ribosomal protein L39)
- RPL41 (ribosomal protein L41)
- RPL6 (ribosomal protein L6)
- RPL7A (ribosomal protein L7a)
- RPL8 (ribosomal protein L8)
- RPL9 (ribosomal protein L9)
- RPLP0 (ribosomal protein lateral stalk subunit P0)
- RPLP1 (ribosomal protein lateral stalk subunit P1)
- RPLP2 (ribosomal protein lateral stalk subunit P2)
- RPS11 (ribosomal protein S11)
- RPS14 (ribosomal protein S14)
- RPS15 (ribosomal protein S15)
- RPS15A (ribosomal protein S15a)
- RPS16 (ribosomal protein S16)
- RPS18 (ribosomal protein S18)
- RPS19 (ribosomal protein S19)
- RPS2 (ribosomal protein S2)
- RPS21 (ribosomal protein S21)
- RPS23 (ribosomal protein S23)
- RPS24 (ribosomal protein S24)
- RPS27 (ribosomal protein S27)
- RPS27A (ribosomal protein S27a)
- RPS28 (ribosomal protein S28)
- RPS3 (ribosomal protein S3)
- RPS4X (ribosomal protein S4 X-linked)
- RPS5 (ribosomal protein S5)
- RPS6 (ribosomal protein S6)
- RPS8 (ribosomal protein S8)
- RPS9 (ribosomal protein S9)
- S100A10 (S100 calcium binding protein A10)
- S100A6 (S100 calcium binding protein A6)
- SFRP2 (secreted frizzled related protein 2)
- SFTPC (surfactant protein C)
- SLPI (secretory leukocyte peptidase inhibitor)
- TIMP1 (TIMP metallopeptidase inhibitor 1)
- TMSB10 (thymosin beta 10)
- TMSB4X (thymosin beta 4 X-linked)
- TPT1 (tumor protein, translationally-controlled 1)
- VIM (vimentin)
- ZFP36 (ZFP36 zinc finger CCCH-type)

Gene list: Lung-adventitial Cell
